Organism: Bos taurus
Source: Gene Ontology annotations
Aspect: biological process
Evidence codes: ISS sequence or structural similarity

Genes annotated directly (2):
- NAA50 (N-alpha-acetyltransferase 50, NatE catalytic subunit): involved in, ISS
- NAA60 (N-alpha-acetyltransferase 60, NatF catalytic subunit): involved in, ISS

GO term: N-terminal protein amino acid acetylation
The acetylation of the N-terminal amino acid of proteins.
Identifier: GO:0006474
Parent terms: is a protein acetylation; is a N-terminal protein amino acid modification; is a protein maturation
Child terms with annotated genes: N-terminal peptidyl-methionine acetylation (1)
